Organism: Xenopus laevis
Source: Gene Ontology annotations
Aspect: molecular function
Evidence codes: IEA electronic annotation

Genes annotated directly (1):
- piwil2.L (piwi-like RNA-mediated gene silencing 2 L homeolog): enables, IEA

GO term: piRNA binding
Binding to a piRNA, a Piwi-associated RNA, a 24- to 30-nucleotide RNA derived from repeat or complex DNA sequence elements and processed by a Dicer-independent mechanism.
Identifier: GO:0034584
Synonyms: Piwi-associated RNA binding
Parent terms: is a regulatory RNA binding
